GO term: negative regulation of vascular associated smooth muscle cell proliferation
Species: Homo sapiens
Database: Gene Ontology annotations
Description: Any process that stops, prevents or reduces the frequency, rate or extent of vascular smooth muscle cell proliferation.
Identifier: GO:1904706
Synonyms: down regulation of vascular smooth muscle cell proliferation; down regulation of VSMC proliferation; down-regulation of vascular smooth muscle cell proliferation; down-regulation of VSMC proliferation; downregulation of vascular smooth muscle cell proliferation; downregulation of VSMC proliferation
Parent terms: is a negative regulation of smooth muscle cell proliferation; is a regulation of vascular associated smooth muscle cell proliferation
Regulates: negatively regulates vascular associated smooth muscle cell proliferation
Aspect: biological process
Evidence codes: IDA direct assay; IEA electronic annotation; IGI genetic interaction; IMP mutant phenotype; ISS sequence or structural similarity; TAS traceable author statement

Genes annotated directly (40):
- ADIPOQ (adiponectin, C1Q and collagen domain containing): involved in, IDA PMID:12070119
- APLN (apelin): involved in, IMP (occurs in smooth muscle cell of the pulmonary artery) PMID:23263626
- BMP4 (bone morphogenetic protein 4): involved in, TAS (occurs in smooth muscle cell of the pulmonary artery) PMID:22988237
- CDKN1A (cyclin dependent kinase inhibitor 1A): involved in, IMP (occurs in smooth muscle cell of the pulmonary artery) PMID:25681685
- CDKN1B (cyclin dependent kinase inhibitor 1B): involved in, IMP (occurs in smooth muscle cell of the pulmonary artery) PMID:19088079
- CNN1 (calponin 1): involved in, IGI with XBP1 PMID:26315405
- EFEMP2 (EGF-like fibulin extracellular matrix protein 2): involved in, ISS; IEA
- GPER1 (G protein-coupled estrogen receptor 1): involved in, IMP PMID:23840305
- GSTP1 (glutathione S-transferase pi 1): involved in, IEA
- IL10 (interleukin 10): involved in, ISS; IEA
- MEF2C (myocyte enhancer factor 2C): involved in, IGI with RNAcentral:URS000001C659_9606, RNAcentral:URS000075BB59_9606 (results in division of aortic smooth muscle cell) PMID:26184978; IDA PMID:28799067
- MIR1-1 (microRNA 1-1): involved in, IMP PMID:21051663; IDA (results in division of aortic smooth muscle cell) PMID:26166810
- MIR1298 (microRNA 1298): acts upstream of, IMP PMID:26025955
- MIR133A1 (microRNA 133a-1): involved in, IDA PMID:28257760
- MIR137 (microRNA 137): involved in, IDA (results in division of aortic smooth muscle cell) PMID:29016699
- MIR140 (microRNA 140): involved in, IDA (results in division of smooth muscle cell of the pulmonary artery; part of cellular response to hypoxia) PMID:27021683; IMP (acts on population of smooth muscle cell of the pulmonary artery) PMID:27214554
- MIR15A (microRNA 15a): involved in, IDA PMID:23233752
- MIR182 (microRNA 182): involved in, IDA (part of cellular response to platelet-derived growth factor stimulus) PMID:28259995
- MIR185 (microRNA 185): involved in, IDA (results in division of aortic smooth muscle cell; part of cellular response to angiotensin) PMID:28277742
- MIR214 (microRNA 214): involved in, IMP (occurs in aorta) PMID:27927633
- MIR223 (microRNA 223): involved in, IDA (results in division of smooth muscle cell of the pulmonary artery; part of response to hypoxia) PMID:27121304
- MIR339 (microRNA 339): involved in, ISS (results in division of smooth muscle cell of the pulmonary artery; part of cellular response to fibroblast growth factor stimulus)
- MIR34A (microRNA 34a): involved in, IDA (occurs in embryonic blood vessel endothelial progenitor cell) PMID:24792364; IDA (occurs in aorta) PMID:26493107; IDA (part of cellular response to hypoxia; results in division of smooth muscle cell of the pulmonary artery) PMID:27302634
- MIR362 (microRNA 362): involved in, IDA PMID:28890348
- MIR424 (microRNA 424): involved in, IGI with RNAcentral:URS00000F6E49_9606 (occurs in smooth muscle cell of the pulmonary artery) PMID:23263626; ISS (results in division of aortic smooth muscle cell)
- MIR4632 (microRNA 4632): involved in, IDA (part of cellular response to platelet-derived growth factor stimulus; results in division of smooth muscle cell of the pulmonary artery) PMID:28701355
- MIR503 (microRNA 503): involved in, IDA PMID:21220732; IGI with RNAcentral:URS00000F0F49_9606 (occurs in smooth muscle cell of the pulmonary artery) PMID:23263626
- MIR638 (microRNA 638): involved in, IDA (results in division of aortic smooth muscle cell; part of platelet-derived growth factor receptor signaling pathway) PMID:23554459
- MIR665 (microRNA 665): involved in, IDA (results in division of aortic smooth muscle cell) PMID:29118903
- MIR96 (microRNA 96): involved in, IMP (occurs in female organism; results in division of smooth muscle cell of the pulmonary artery) PMID:25871906
- MYOCD (myocardin): involved in, IEA
- PDCD4 (programmed cell death 4): involved in, IMP (occurs in smooth muscle cell of the pulmonary artery) PMID:28522568
- PPARG (peroxisome proliferator activated receptor gamma): involved in, IMP (occurs in pulmonary artery) PMID:24960162; IDA (occurs in smooth muscle cell of the pulmonary artery) PMID:28522568
- PRKG1 (protein kinase cGMP-dependent 1): involved in, IDA (results in division of smooth muscle cell of the pulmonary artery) PMID:25447536
- PTEN (phosphatase and tensin homolog): involved in, IMP (results in division of smooth muscle cell of the pulmonary artery) PMID:26208095
- RGS5 (regulator of G protein signaling 5): involved in, IEA
- SOD2 (superoxide dismutase 2): involved in, IDA (results in division of smooth muscle cell of the pulmonary artery) PMID:27021683
- TAFA5 (TAFA chemokine like family member 5): acts upstream of or within, IDA PMID:29453251; IMP PMID:29453251
- TGFB3 (transforming growth factor beta 3): involved in, IDA PMID:26315405
- TPM1 (tropomyosin 1): involved in, IMP (occurs in femoral artery) PMID:21817107

Complexes and other annotated entities (1):
- hsa-miR-124-3p: involved in, IDA (results in division of smooth muscle cell of the pulmonary artery) PMID:23853098
